Organism: Homo sapiens
Source: Human Phenotype Ontology gene annotations

Genes with this phenotype in their diseases (20):
- PREPL (prolyl endopeptidase like): 2p21 microdeletion syndrome (ORPHA:163693, very frequent)
- SLC3A1 (solute carrier family 3 member 1): 2p21 microdeletion syndrome (ORPHA:163693, very frequent)
- MT-ND4L (mitochondrially encoded NADH 4L dehydrogenase): Leber hereditary optic neuropathy (ORPHA:104, very frequent)
- CYP27A1 (cytochrome P450 family 27 subfamily A member 1): Cerebrotendinous xanthomatosis (ORPHA:909, occasional)
- GUK1 (guanylate kinase 1): mitochondrial DNA depletion syndrome-21 (OMIM:621071, 4/4)
- MT-ND2 (mitochondrially encoded NADH dehydrogenase 2): Leber hereditary optic neuropathy (ORPHA:104, very frequent)
- MT-ND1 (mitochondrially encoded NADH dehydrogenase 1): Leber hereditary optic neuropathy (ORPHA:104, very frequent)
- MT-CYB (mitochondrially encoded cytochrome b): Leber hereditary optic neuropathy (ORPHA:104, very frequent)
- PNPT1 (polyribonucleotide nucleotidyltransferase 1): Combined oxidative phosphorylation defect type 13 (ORPHA:319514, very frequent)
- TRMU (tRNA mitochondrial 2-thiouridylase): acute infantile liver failure due to synthesis defect of mtDNA-encoded proteins (OMIM:613070, 2/2)
- NDUFS2 (NADH:ubiquinone oxidoreductase core subunit S2): Leber hereditary optic neuropathy (ORPHA:104, very frequent)
- MT-CO1 (mitochondrially encoded cytochrome c oxidase I): Leber hereditary optic neuropathy (ORPHA:104, very frequent)
- DNAJC30 (DnaJ heat shock protein family (Hsp40) member C30): Leber hereditary optic neuropathy (ORPHA:104, very frequent)
- MT-ND6 (mitochondrially encoded NADH dehydrogenase 6): Leber hereditary optic neuropathy (ORPHA:104, very frequent)
- PPM1B (protein phosphatase, Mg2+/Mn2+ dependent 1B): 2p21 microdeletion syndrome (ORPHA:163693, very frequent)
- CAMKMT (calmodulin-lysine N-methyltransferase): 2p21 microdeletion syndrome (ORPHA:163693, very frequent)
- MT-ND5 (mitochondrially encoded NADH dehydrogenase 5): Leber hereditary optic neuropathy (ORPHA:104, very frequent)
- MT-CO3 (mitochondrially encoded cytochrome c oxidase III): Leber hereditary optic neuropathy (ORPHA:104, very frequent)
- MT-ATP6 (mitochondrially encoded ATP synthase 6): Leber hereditary optic neuropathy (ORPHA:104, very frequent)
- MT-ND4 (mitochondrially encoded NADH dehydrogenase 4): Leber hereditary optic neuropathy (ORPHA:104, very frequent)

Phenotype: Mitochondrial respiratory chain defects
Identifier: HP:0200125
Parent terms: is a Abnormality of mitochondrial metabolism
